Transcription factor: YBX3 (Y-box binding protein 3)
Species: Homo sapiens
Database: ChEA3 tissue library, adipose
Content: genes co-expressed with the factor in samples of this tissue

Co-expressed genes (300):
NLRP6, PYDC1, C6orf118, MPO, WFDC9, RP3-369A17.6, RNF183, MROH2B, CTD-2026G22.1, SPEM1, TCN1, RP11-169K16.8, RP5-874C20.8, MAEL, AC002985.3, KRT17P5, NT5C3AP1, RASAL1, RBM11, CPSF4L, EPX, RPL28, GAL3ST1, RP11-1365D11.1, VWA2,
LYLDT1, ZIM2, CATSPER3, VASP, PTPN5, YWHABP2, GYPA, RPS16, GABRD, PRRG2, GFRA3, ARPC4-TTLL3, APOBEC3H, DHX40P1, PMF1-BGLAP, C8G, FCN3, CANX, RIBC1, TRPC3, SH2D2A, CHURC1-FNTB, AQP7P3, CEACAM5, TSKS,
RBAK-RBAKDN, INMT-MINDY4, ABLIM2, TBATA, EIF1, ART5, LY75-CD302, CXCL13, AIRE, AC008074.1, CFAP65, SMIM5, ALDH3A1, TMIGD3, HSF2BP, SDCBP, CFAP61, SH2D4B, ADAMDEC1, BATF, SLC8A3, AC002310.11, CCNP, GMDS, MTMR14,
PLEKHA4, TNNT3, CCDC62, APOC3, CD177, IGLV8-61, RHOA, RSPO2, SPMIP6, LOC102724594, DLGAP3, HAUS8, S100A6, KIF17, EBF4, RAP1A, AC074141.1, LRRC56, PKIG, LIPT2, TLE6, SKOR1, ZBTB49, PSME1, TERF2,
LYPD3, MTCL3, ZNF833P, SYS1-DBNDD2, WNK3, CRACDL, P2RY2, ETV7, STX4, TESC, AK7, ZHX1-C8orf76, TMEM40, TRAIP, SWSAP1, ZNF622, NRAP, RHOC, MYH9, ATP6V0C, ELL3, ABC12-47964100C23.1, LENG1, RPGR, PIWIL4,
PCGF2, S100A2, CFAP57, MAP7D1, IL34, LAMC3, AURKC, GOLGA8K, PRPH, GEM, IL12RB2, PARD6A, NAE1, AKAP8, CFAP20DC, ADGRF2P, NSMCE1, MAT2B, ALKAL2, ZSWIM5, CCDC47, DGKG, RALBP1, PCSK4, SNRPD2,
DNAAF11, CCDC163, THRAP3, MIER1, KIF5A, CDKN3, LRRC23, JPH1, BST2, TTLL10, CTD-2583A14.10, MDH1B, VIL1, LMTK1, OIP5, GTF3C6, KHK, SAFB, RP11-578F21.6, FIP1L1, BMX, CATSPER2P1, ZNF852, RP11-468E2.4, CHD4,
RP11-793H13.10, RNF122, FXYD6-FXYD2, CACNA2D2, COP1, ADM, TYROBP, TDRD1, ZMAT2, TMEM39B, GGT5, ASB9, TAC1, OVGP1, TMEM59, TRAF3IP2, AGMO, DRP2, SPAG7, LAMTOR2, SHF, TOR1AIP1, SPRY2, ZNF222, ADGRB3,
MPP2, SPEF1, SLC4A1AP, TMEM176B, ZDHHC1, SCNN1G, ZNF143, SHLD1, AC068533.7, PRCC, CCDC120, ZFP37, ZFP91-CNTF, SAAL1, TOP1MT, SERPINF2, DNAJC6, SAXO4, CD244, ANP32B, RP11-343C2.11, CNNM3, ILKAP, MST1R, TSPAN1,
SLC37A1, CCDC9, FUBP3, CASC3, THOC6, GORASP2, MAGOH, MAPKAPK2, MTM1, ZNF530, SMARCA4, KRABD1, ZNF670, ARHGEF19, PADI4, PSORS1C1, NYAP1, RP11-762I7.5, SGF29, USP11, ZMYND15, PES1, GRIK3, CD1D, CCDC15,
SSRP1, LIX1L, ABI3, RTN2, TG, DYNC1I1, GRIK5, SPTA1, TMEM219, ZFP69, ZNF221, NAP1L1, MORN1, NCAPH2, DDRGK1, ZNF846, PSMC3IP, LMNTD2, ZNF34, USP39, KRT77, DBNL, HERPUD2, ATP8B3, FMNL3,
SF3B2, PPIB, C2orf72, ZNF764, RAD23A, SHROOM2, ANGPTL5, DHRS13, NOS3, SLC44A3, LRRFIP2, CD81, TMEM25, VRK1, MACROH2A1, CCNE2, SPI1, LIN9, ZNF576, SLC6A2, MIR1199, ATF3, ADCY3, ZNF346, WSCD1
